Organism: Macaca mulatta
Source: Gene Ontology annotations
Aspect: biological process
Evidence codes: IBA biological aspect of ancestor; IEA electronic annotation

Genes annotated directly (6):
- AZU1 (azurocidin 1): involved in, IEA
- F2RL1 (F2R like trypsin receptor 1): involved in, IEA
- LOC114670430: involved in, IBA; IEA
- LOC712306: involved in, IBA
- LOC713067 (cystatin-9-like): involved in, IBA
- LOC713135 (putative cystatin-9-like protein CST9LP1): involved in, IBA

Further genes annotated to more specific terms (122):
A0A1D5QG97, A0A1D5QQV7, A0A5F7ZAL9, A0A5F7ZH18, A0A5F7ZNN1, A0A5F8A603, A0A5F8AD54, A0A5F8ADS5, ANG, BPIFA1, CAMP, CCL1, CCL11, CCL13, CCL14, CCL15, CCL16, CCL18, CCL19, CCL2, CCL21, CCL22, CCL23, CCL25, CCL26,
CCL27, CCL28, CCL3, CCL4L1, CCL5, CCL7, CCL8, CTSG, CX3CL1, CXCL13, CXCL14, CXCL6, CXCL8, DAO, DEFA1, DEFA4, DEFA6, DEFB1, DEFB118, DEFB127, DEFB4, ELANE, F2, F7HL06, FAM3A,
FAU, FGB, GAPDH, GNLY, H2BC10, H2BC11, H2BC12, H2BC14, H2BC15, H2BC17, H2BC18, H2BC26, H2BC5, H2BC9, H9H2V9, H9H4Y2, HRG, IL36RN, JCHAIN, KLK5, LOC100423131, LOC100423954, LOC100426537, LOC100430627, LOC107000809,
LOC114673087, LOC574310, LOC701946, LOC711810, LOC714001, LOC716890, LPO, LTF, MAMU-E, MUC7, P60031, P60032, P82319, P82320, PF4, PF4V1, PGLYRP1, PGLYRP3, PGLYRP4, PI3, PLA2G1B, PLA2G6, PPBP, RARRES2, REG1A,
REG1B, REG3G, RNASE4, RNASE6, RNASE7, RTD1A, RTD1B, RTD1C, S100A12, S100A9, SLPI, SPAG11B, TF, WFDC10A, WFDC10B, WFDC11, WFDC12, WFDC13, WFDC2, WFDC5, WFDC9, XCL1

GO term: antimicrobial humoral response
An immune response against microbes mediated through a body fluid. Examples of this process are seen in the antimicrobial humoral response of Drosophila melanogaster and Mus musculus.
Identifier: GO:0019730
Parent terms: is a humoral immune response; is a defense response to symbiont
Child terms with annotated genes: antibacterial humoral response (62); antifungal humoral response (4); antimicrobial humoral immune response mediated by antimicrobial peptide (95)
